Regulator (lncRNA or gene): SANT1
Species: Homo sapiens
Database: LncTarD

Positively regulated targets (1):
- SLC47A2 (solute carrier family 47 member 2): Renal cell carcinoma, epigenetic regulation, prognosis; PMID 30951404
